Organism: Homo sapiens
Source: Probes & Drugs

Targets (4):
- GAA (alpha glucosidase): biochemical pActivity 6.75
- HTT (huntingtin): biochemical pActivity 4.45
- POLB (DNA polymerase beta): biochemical pActivity 4.4
- TGR: biochemical pActivity 4.35

Compound: PD231430
